Organism: Rattus norvegicus
Source: miEAA, NPInter mature

microRNAs (1):
- rno-miR-145-5p

microRNA set: Cited2
